St3gal5
Mus musculus, miEAA, miRTarBase mature

microRNAs (8):
mmu-miR-329-3p, mmu-miR-362-3p, mmu-miR-466f-3p, mmu-miR-466q, mmu-miR-467f, mmu-miR-5107-5p, mmu-miR-669c-3p, mmu-miR-7020-3p
